Organism: Candidozyma auris
Source: Gene Ontology annotations
Aspect: molecular function
Evidence codes: IEA electronic annotation

Genes annotated directly: enables, IEA (11):
B9J08_001034 B9J08_002848 CJI97_000105 CJI97_000307 CJI97_000544 CJI97_000684 CJI97_002261 CJI97_002516 CJI97_002904 CJI97_003518 CJI97_003691

Further genes annotated to more specific terms (2):
B9J08_003618, B9J08_000307

GO term: protein tyrosine phosphatase activity
Catalysis of the reaction: protein tyrosine phosphate + H2O = protein tyrosine + phosphate.
Identifier: GO:0004725
Parent terms: is a phosphoprotein phosphatase activity
Child terms with annotated genes: non-membrane spanning protein tyrosine phosphatase activity (1); MAP kinase tyrosine phosphatase activity (1)
